# KS-1

Organism: Homo sapiens
Source: Harmonizome dataset GDSC Cell Line Gene Expression Profiles
Set type: cell line
Association: gene-cell line associations by differential expression of gene across cell lines
Measurement: gene expression by microarray

High expression (110):
TH IL17B CRHBP POLR2L WWP2 FLRT1 ZMAT3 SNED1 DNM1 IL11 TBX1 AHDC1 CLEC3B ROR2 PLXNB3 TSPAN4 EPHB4 GRIA1 COL14A1 RDH5 AQP1 ITIH3 BGN PDGFRB PDGFA
OLFML2A ASB1 F2R CCND1 HPD COL5A3 GINS4 RXRA BAX SESN1 MICALL2 SLC38A6 COL9A3 L1CAM CHST1 NHLRC2 PLAC1 WNT11 ZMIZ1 UBE2E3 GLI2 VPS37B PLEC FBN2 CUX1
COL11A2 PTCH1 GREM2 LRP1 NPFF GAS7 NFIC SIGLEC1 AVEN CDH15 COL7A1 TMBIM4 NAB2 SLC14A1 IGF2 CMKLR1 NT5E CNNM2 MEG3 TNS1 DRD2 PLSCR4 SLCO4A1 MCTP1 FAM107A
MYRIP FZD4 MUC5AC PRMT2 FGF5 COL11A1 OLFML1 NXF3 OAT CREM ATP1A2 NFATC1 LOC644450 FGFR1 KCNK12 SOD3 HAPLN1 LCAT TRIAP1 MMP16 RAB11FIP2 SRGAP2 CSPG4 SYNC ACTA2
OGN CDKN1A FGFR3 CIZ1 ADORA2A GDF5 SLITRK5 GPC6 DDX6 LMNA

Low expression (131):
MRPS17 ELL NSD1 ZDHHC4 CBX7 AK2 CYP20A1 TNFRSF21 ANKEF1 SYNGR1 WWC1 FGD6 COX5A PITX1 SLC37A1 PPIE CDKN1C DEFA6 BAIAP3 EXOC5 MTMR1 SLC29A3 ZNF140 OPHN1 VAV2
NPVF PAQR5 ST8SIA2 GALC ALAS1 ITK NIN XPO4 MGMT CRMP1 BMP8A RBBP9 CYP19A1 MRPL46 MYEF2 CLCN4 IL10RB RCAN2 PPP1R14D ATP11A FZD7 LOC650293 TASP1 GPR6 SDHAF3
SIRT4 GDNF TSHR CPE NR0B2 ZXDB PAAF1 DOK4 ENOSF1 FHIT HTR7 HRH4 NSUN5 PDZD2 GFM1 TNFRSF11B SLC26A3 IFNA14 SOX15 APOL2 C4BPA SLC30A4 SLC4A8 RPA2 UCHL3
AKT2 CALCRL SPINK2 GNAT2 KCNH4 MELTF BNC1 UCP3 RMST APOL6 RAB11A PRSS50 IGFALS ZNF408 FASTKD5 APEH ACAP1 PLCH2 COMP ITGB3 ATXN3L MAP3K2 OSBPL9 KSR1 ZNF710
IL21 GRIA2 PPY ACOXL KDM5D KCNA5 TPD52 CHST2 MYO7A NXT1 SPTB PCSK1N PSMF1 RGN MAP3K8 SLC5A1 REEP1 PECAM1 PAX5 ACO2 KLRC3 DRD4 PCDHB1 MYD88 JPT1
TOX3 CTNNA2 CEACAM1 S100A8 PIK3C2B H4C5
